Gene list: primary ciliary dyskinesia
Species: Homo sapiens
Database: Harmonizome dataset DISEASES Curated Gene-Disease Association Evidence Scores
Description: An autosomal recessive genetic disease that causes a defect in the action of the cilia lining the respiratory tract (lower and upper, sinuses, Eustachian tube, middle ear) and fallopian tube. (Human Disease Ontology, DOID_9562)
Set type: disease
Association: gene-disease associations by integrating evidence from manual literature curation
Measurement: association by literature curation

Genes (30):
CCDC39, CCDC40, CCNO, CFAP298, DNAAF1, DNAAF11, DNAAF19, DNAAF2, DNAAF3, DNAAF4, DNAAF5, DNAH11, DNAH5, DNAH8, DNAI1, DNAI2, DNAL1, DRC1, DRC2, HYDIN, NME8, ODAD1, ODAD2, OFD1, RPGR,
RSPH1, RSPH4A, RSPH9, SPAG1, ZMYND10
